# UDP-N-acetylglucosamine-lysosomal-enzyme N-acetylglucosaminephosphotransferase complex

Organism: Rattus norvegicus
Source: Gene Ontology annotations
Aspect: cellular component
Evidence codes: ISO sequence orthology

A protein complex that possesses UDP-N-acetylglucosamine-lysosomal-enzyme N-acetylglucosaminephosphotransferase activity; the bovine complex contains disulfide-linked homodimers of 166- and 51-kDa subunits and two identical, noncovalently associated 56-kDa subunits.

Genes annotated directly (2):
- Gnptg (N-acetylglucosamine-1-phosphate transferase subunit gamma): part of, ISO
- Gnptab (N-acetylglucosamine-1-phosphate transferase subunits alpha and beta): part of, ISO

Identifier: GO:0070622
Synonyms: UDP-N-acetylglucosamine:lysosomal-enzyme N-acetylglucosamine-1-phosphotransferase complex
Parent terms: is a transferase complex, transferring phosphorus-containing groups; part of lysosome
